Organism: Homo sapiens
Source: MSigDB 2026.2.Hs, GO biological process

Members (92):
ABCC3, ABCC4, ABCC5, ABCC6, ABCG1, ADCY10, ADORA1, ANKH, ARF1, CALHM1, CALHM2, CALHM3, CALHM6, CD44, CD47, CLN3, CR1, GLTP, GUK1, HMMR, LBP, LRRC8A, LRRC8B, LRRC8C, LRRC8E,
LYVE1, MFSD2A, NPC2, PANX1, PLA2G10, PLEKHA8, PLTP, PSAP, RALBP1, RFT1, RSC1A1, SCARB1, SHOC2, SLC15A2, SLC15A3, SLC15A4, SLC17A3, SLC17A5, SLC17A9, SLC19A1, SLC25A17, SLC25A19, SLC25A23, SLC25A24, SLC25A25,
SLC25A26, SLC25A31, SLC25A4, SLC25A41, SLC25A42, SLC25A5, SLC25A6, SLC28A1, SLC28A2, SLC28A3, SLC29A1, SLC29A2, SLC29A3, SLC29A4, SLC35A1, SLC35A2, SLC35A3, SLC35A4, SLC35A5, SLC35B1, SLC35B2, SLC35B3, SLC35B4, SLC35C1, SLC35D1,
SLC35D2, SLC35D3, SLC35D4, SLC35E3, SLC35G3, SLC35H1, SLC37A1, SLC37A2, SLC37A4, SLC46A2, SLC50A1, SLC5A1, SLC5A2, SPNS1, STAB2, UNC93A, VLDLR

Gene set: GOBP_CARBOHYDRATE_DERIVATIVE_TRANSPORT
carbohydrate derivative transport
Exact source: GO:1901264
